RNMT
Homo sapiens, miEAA, miRTarBase mature

microRNAs (38):
hsa-let-7b-5p, hsa-let-7e-5p, hsa-miR-103a-3p, hsa-miR-130a-5p, hsa-miR-1321, hsa-miR-15a-5p, hsa-miR-15b-5p, hsa-miR-16-5p, hsa-miR-181a-5p, hsa-miR-181b-5p, hsa-miR-181c-5p, hsa-miR-181d-5p, hsa-miR-182-3p, hsa-miR-195-5p, hsa-miR-202-5p, hsa-miR-216b-3p, hsa-miR-218-5p, hsa-miR-23a-3p, hsa-miR-23b-3p, hsa-miR-23c, hsa-miR-3162-5p, hsa-miR-329-3p, hsa-miR-331-3p, hsa-miR-337-3p, hsa-miR-362-3p,
hsa-miR-377-3p, hsa-miR-3941, hsa-miR-4262, hsa-miR-4666a-5p, hsa-miR-4739, hsa-miR-4756-5p, hsa-miR-484, hsa-miR-499a-3p, hsa-miR-499b-3p, hsa-miR-603, hsa-miR-664a-3p, hsa-miR-6760-5p, hsa-miR-6799-5p
